GO term: vacuole organization
Species: Danio rerio
Database: Gene Ontology annotations
Description: A process that is carried out at the cellular level which results in the assembly, arrangement of constituent parts, or disassembly of a vacuole.
Identifier: GO:0007033
Synonyms: vacuole organisation
Parent terms: is a organelle organization
Child terms with annotated genes: notochord cell vacuolation (4); lytic vacuole organization (20); vacuole fusion (2); autophagosome organization (36)
Aspect: biological process
Evidence codes: IMP mutant phenotype

Genes annotated directly (1):
- krit1 (KRIT1 ankyrin repeat containing): acts upstream of or within, IMP PMID:20926893

Further genes annotated to more specific terms (61):
- aktip (akt interacting protein)
- ambra1a (autophagy and beclin 1 regulator 1a)
- ambra1b (autophagy and beclin 1 regulator 1b)
- atg101 (autophagy related 101)
- atg13 (ATG13 autophagy related 13 homolog (S. cerevisiae))
- atg14 (autophagy related 14)
- atg16l1 (autophagy related 16 like 1)
- atg16l2 (autophagy related 16 like 2)
- atg3 (autophagy related 3)
- atg4b (autophagy related 4B, cysteine peptidase)
- atg4da (autophagy related 4D, cysteine peptidase a)
- atg5 (ATG5 autophagy related 5 homolog (S. cerevisiae))
- atg7 (ATG7 autophagy related 7 homolog (S. cerevisiae))
- atg9b (autophagy related 9B)
- atp6v0a1a (ATPase H+ transporting V0 subunit a1a)
- atp6v0ca (ATPase H+ transporting V0 subunit ca)
- bcas3 (BCAS3 microtubule associated cell migration factor)
- becn1 (beclin 1, autophagy related)
- bnip3 (BCL2 interacting protein 3)
- bnip4 (BCL2 interacting protein 4)
- cav1 (caveolin 1)
- clvs2 (clavesin 2)
- dstyk (dual serine/threonine and tyrosine protein kinase)
- elapor1 (endosome-lysosome associated apoptosis and autophagy regulator 1)
- emc6 (ER membrane protein complex subunit 6)
- fhip1b (FHF complex subunit HOOK interacting protein 1B)
- gaa (alpha glucosidase)
- gabarapa (GABA type A receptor-associated protein a)
- gba1 (glucosylceramidase beta 1)
- gnptab (N-acetylglucosamine-1-phosphate transferase subunits alpha and beta)
- hook1 (hook microtubule tethering protein 1)
- lamtor1 (late endosomal/lysosomal adaptor, MAPK and MTOR activator 1)
- lyset (lysosomal enzyme trafficking factor)
- mfsd8 (major facilitator superfamily domain containing 8)
- osbpl10a (oxysterol binding protein-like 10a)
- osbpl10b (oxysterol binding protein-like 10b)
- osbpl11 (oxysterol binding protein-like 11)
- pacs2 (phosphofurin acidic cluster sorting protein 2)
- pik3c3 (phosphatidylinositol 3-kinase, catalytic subunit type 3)
- pikfyve (phosphoinositide kinase, FYVE finger containing)
- rab1aa (RAB1A, member RAS oncogene family a)
- rab33bb (RAB33B, member RAS oncogene family b)
- rab34b (RAB34, member RAS oncogene family b)
- rb1cc1 (RB1-inducible coiled-coil 1)
- retreg2 (reticulophagy regulator family member 2)
- rpgra (retinitis pigmentosa GTPase regulator a)
- si:ch211-260e23.9 (si:ch211-260e23.9)
- si:dkey-28b4.8 (si:dkey-28b4.8)
- sting1 (stimulator of interferon response cGAMP interactor 1)
- tcirg1a (T cell immune regulator 1, ATPase H+ transporting V0 subunit a3a)
- tmem175 (transmembrane protein 175)
- tmem41b (transmembrane protein 41B)
- tp53inp2b (tumor protein p53 inducible nuclear protein 2b)
- vmp1 (vacuole membrane protein 1)
- vps18 (VPS18 core subunit of CORVET and HOPS complexes)
- vps39 (VPS39 subunit of HOPS complex)
- wdr45 (WD repeat domain 45)
- wdr45b (WD repeat domain 45B)
- wipi2 (WD repeat domain, phosphoinositide interacting 2)
- ykt6 (YKT6 v-SNARE homolog (S. cerevisiae))
- zfyve26 (zinc finger, FYVE domain containing 26)
